bleb assembly
Canis lupus familiaris, Gene Ontology annotations

The assembly of a bleb, a cell extension caused by localized decoupling of the cytoskeleton from the plasma membrane and characterized by rapid formation, rounded shape, and scarcity of organelles within the protrusion. Plasma membrane blebbing occurs during apoptosis and other cellular processes, including cell locomotion, cell division, and as a result of physical or chemical stresses.

Identifier: GO:0032060
Synonyms: cell blebbing; plasma membrane bleb assembly; plasma membrane blebbing
Parent terms: is a plasma membrane bounded cell projection assembly
Aspect: biological process
Evidence codes: IEA electronic annotation

Genes annotated directly: involved in, IEA (4):
- EMP1 (epithelial membrane protein 1)
- MYLK (myosin light chain kinase)
- P2RX7 (purinergic receptor P2X 7)
- PMP22 (peripheral myelin protein 22)
